Organism: Mus musculus
Source: Gene Ontology annotations
Aspect: biological process
Evidence codes: IDA direct assay; IMP mutant phenotype

Genes annotated directly (2):
- Sptlc1 (serine palmitoyltransferase, long chain base subunit 1): acts upstream of or within, IMP PMID:19416652
- Sptlc2 (serine palmitoyltransferase, long chain base subunit 2): acts upstream of or within, IDA PMID:9363775

GO term: sphinganine biosynthetic process
The chemical reactions and pathways resulting in the formation of sphinganine, D-erythro-2-amino-1,3-octadecanediol.
Identifier: GO:0046511
Synonyms: dihydrosphingosine biosynthesis; dihydrosphingosine biosynthetic process; sphinganine anabolism; sphinganine biosynthesis; sphinganine formation; sphinganine synthesis
Parent terms: is a sphinganine metabolic process; is a diol biosynthetic process; is a sphingoid biosynthetic process
